trans-Golgi network
Bos taurus, Gene Ontology annotations

The network of interconnected tubular and cisternal structures located within the Golgi apparatus on the side distal to the endoplasmic reticulum, from which secretory vesicles emerge. The trans-Golgi network is important in the later stages of protein secretion where it is thought to play a key role in the sorting and targeting of secreted proteins to the correct destination.

Identifier: GO:0005802
Synonyms: TGN; trans Golgi network
Parent terms: is a Golgi apparatus subcompartment
Child terms with annotated genes: trans-Golgi network membrane (37)
Aspect: cellular component
Evidence codes: IBA biological aspect of ancestor; IEA electronic annotation; ISS sequence or structural similarity; TAS traceable author statement

Genes annotated directly (12):
- ATG9A (autophagy related 9A): located in, IEA | part of, ISS
- ATP7B (ATPase copper transporting beta): colocalizes with, IEA | located in, IEA
- SLC35B3 (solute carrier family 35 member B3): is active in, IEA
- RAB30 (RAB30, member RAS oncogene family): is active in, IBA | located in, ISS; IEA
- PLEKHA8 (pleckstrin homology domain containing A8): is active in, IEA | located in, ISS; IEA
- ELAPOR1 (endosome-lysosome associated apoptosis and autophagy regulator 1): colocalizes with, IEA
- SCOC (short coiled-coil protein): colocalizes with, IBA
- PARP12 (poly(ADP-ribose) polymerase family member 12): is active in, IEA
- CLINT1 (clathrin interactor 1): located in, TAS PMID:12429846
- GOLGA1 (golgin A1): located in, IEA | part of, IEA
- AP4M1 (adaptor related protein complex 4 subunit mu 1): is active in, IBA | located in, ISS | part of, ISS
- A0A3Q1M9K7: colocalizes with, IBA

Genes annotated directly: located in, IEA; ISS (5):
CORO7, FUT4, GBA1, FUT9, RAB13

Genes annotated directly: located in, IEA (51):
AP1G1, AP4B1, AP4E1, ATP7A, BICD1, CBY1, CCDC91, CDH1, CLN3, DENND5A, DNAAF6, EIPR1, FAM91A1, GCNT1, GGA3, GH1, GOLT1A, GPER1, GRN, HOOK2, INPP5K, LRRK2, MME, MS4A7, MYO18A,
OCRL, OSBP, OSBPL10, OSBPL9, OTOF, PCSK1N, PHETA1, PIK3C2A, PLOD3, PRKD1, RAB14, RAB21, RAB29, RAB6A, RAC1, RELCH, SLC2A4, SORL1, STX10, STX16, STX6, TAS2R16, TBC1D23, VPS54, WDR11,
YIPF1

Genes annotated directly: is active in, IBA | located in, IEA (19):
- ATP9A (ATPase phospholipid transporting 9A)
- ATP9B (ATPase phospholipid transporting 9B (putative))
- BIRC6 (baculoviral IAP repeat containing 6)
- C19H17orf75 (chromosome 19 C17orf75 homolog)
- CHST2 (carbohydrate sulfotransferase 2)
- CLVS1 (clavesin 1)
- CLVS2 (clavesin 2)
- CNST (consortin, connexin sorting protein)
- GCC2 (GRIP and coiled-coil domain containing 2)
- GGA1 (golgi associated, gamma adaptin ear containing, ARF binding protein 1)
- GGA2 (golgi associated, gamma adaptin ear containing, ARF binding protein 2)
- IGF2R (insulin like growth factor 2 receptor)
- MARCHF4 (membrane associated ring-CH-type finger 4)
- MARCHF9 (membrane associated ring-CH-type finger 9)
- PHETA2 (PH domain containing endocytic trafficking adaptor 2)
- RAB32 (RAB32, member RAS oncogene family)
- RAB38 (RAB38, member RAS oncogene family)
- SLC24A5 (solute carrier family 24 member 5)
- VAMP4 (vesicle associated membrane protein 4)

Genes annotated directly: is active in, IBA (30):
AP3M2, YIPF7, PCSK7, M6PR, PHAF1, ARL5A, CCDC186, PCSK4, ATP8B4, AP3M1, AP1M2, F6RJ01, AP3B1, TRAPPC6A, PI4K2B, TRAPPC9, LOC536660, ATP8A1, LOC516849, AP1M1, ATP8B1, RAB26, TRAPPC6B, AP2B1, RAB43,
ATP8A2, MLANA, YIPF5, FURIN, SYS1

Genes annotated directly: located in, ISS; IEA (4):
- PLPP3 (phospholipid phosphatase 3)
- DPY30 (dpy-30 histone methyltransferase complex regulatory subunit)
- GORAB (golgin, RAB6 interacting)
- CLIP3 (CAP-Gly domain containing linker protein 3)

Genes annotated directly: is active in, IBA | located in, ISS (5):
- GOLPH3L (golgi phosphoprotein 3 like)
- ARFGEF1 (ADP ribosylation factor guanine nucleotide exchange factor 1)
- YIPF6 (Yip1 domain family member 6)
- BACE1 (beta-secretase 1)
- KLHL20 (kelch like family member 20)

Genes annotated directly: located in, ISS (6):
ARL1, ATP2C1, CIMAP3, RAB7B, TMEM230, TMEM45B

Further genes annotated to more specific terms (32):
- AFTPH (aftiphilin)
- ARFIP1 (ADP ribosylation factor interacting protein 1)
- ARFIP2 (ADP ribosylation factor interacting protein 2)
- ASAP1 (ArfGAP with SH3 domain, ankyrin repeat and PH domain 1)
- BAIAP3 (BAI1 associated protein 3)
- BPNT2 (3'(2'), 5'-bisphosphate nucleotidase 2)
- CABP7 (calcium binding protein 7)
- CALN1 (calneuron 1)
- CLBA1 (clathrin binding box of aftiphilin containing 1)
- FCMR (Fc mu receptor)
- LGR5 (leucine rich repeat containing G protein-coupled receptor 5)
- LLGL1 (LLGL scribble cell polarity complex component 1)
- MMP24 (matrix metallopeptidase 24)
- NDST1 (N-deacetylase and N-sulfotransferase 1)
- NSG2 (neuronal vesicle trafficking associated 2)
- PI4KB (phosphatidylinositol 4-kinase beta)
- PICK1 (protein interacting with PRKCA 1)
- PLD4 (phospholipase D family member 4)
- RAB11A (RAB11A, member RAS oncogene family)
- RAB31 (RAB31, member RAS oncogene family)
- SCAMP2 (secretory carrier membrane protein 2)
- SCAMP3 (secretory carrier membrane protein 3)
- SCAMP4 (secretory carrier membrane protein 4)
- SCAMP5 (secretory carrier membrane protein 5)
- SLC30A6 (solute carrier family 30 member 6)
- SLC66A2 (solute carrier family 66 member 2)
- SLC9A8 (solute carrier family 9 member A8)
- ST3GAL1 (ST3 beta-galactoside alpha-2,3-sialyltransferase 1)
- STING1 (stimulator of interferon response cGAMP interactor 1)
- STX11 (syntaxin 11)
- TMEM165 (transmembrane protein 165)
- TMEM79 (transmembrane protein 79)
